# SIX3-AS1

Organism: Homo sapiens
Source: miEAA, NPInter mature

microRNAs (2):
hsa-miR-374a-3p, hsa-miR-374b-3p
